GO term: choline-phosphate cytidylyltransferase activity
Species: Xenopus laevis
Database: Gene Ontology annotations
Description: Catalysis of the reaction: CTP + choline phosphate = diphosphate + CDP-choline.
Identifier: GO:0004105
Synonyms: CTP:choline-phosphate cytidylyltransferase activity
Parent terms: is a cytidylyltransferase activity
Aspect: molecular function
Evidence codes: IEA electronic annotation

Genes annotated directly (2):
- pcyt1b.S (phosphate cytidylyltransferase 1B, choline S homeolog): enables, IEA
- pcyt1a.L (phosphate cytidylyltransferase 1A, choline L homeolog): enables, IEA
